# cysteine-type deubiquitinase activity

Organism: Mus musculus
Source: Gene Ontology annotations
Aspect: molecular function
Evidence codes: EXP inferred from experiment; IBA biological aspect of ancestor; IDA direct assay; IEA electronic annotation; IMP mutant phenotype; ISO sequence orthology; ISS sequence or structural similarity; TAS traceable author statement

An thiol-dependent isopeptidase activity that cleaves ubiquitin from a target protein to which it is conjugated.

Genes annotated directly (36):
- Atxn3 (ataxin 3): enables, IDA PMID:21855799; IEA; IBA; ISO
- Brcc3 (BRCA1/BRCA2-containing complex, subunit 3): enables, IEA
- Brcc3dc (BRCA1/BRCA2-containing complex, subunit 3, domain containing): enables, IEA
- Cyld (CYLD lysine 63 deubiquitinase): enables, IDA PMID:28701375; EXP PMID:32424362; IEA; ISS; 2 more
- Eif3f (eukaryotic translation initiation factor 3, subunit F): enables, IDA PMID:21124883; IEA
- Josd1 (Josephin domain containing 1): enables, IEA; IBA
- Mindy2 (MINDY lysine 48 deubiquitinase 2): enables, IEA; ISO
- Mindy4 (MINDY lysine 48 deubiquitinase 4): enables, IEA; ISS
- Otud7b (OTU domain containing 7B): enables, IDA PMID:12682062; IMP PMID:23334419; IEA; ISS; 2 more
- Otulin (OTU deubiquitinase with linear linkage specificity): enables, IDA PMID:23708998; IDA PMID:27523608; IDA PMID:29950720; IEA; 2 more
- Senp3 (SUMO/sentrin specific peptidase 3): enables, IDA PMID:11029585
- Tank (TRAF family member-associated Nf-kappa B activator): contributes to, ISS; ISO
- Uchl1 (ubiquitin carboxy-terminal hydrolase L1): enables, IDA PMID:12913066; EXP PMID:32494592; IEA; IBA; 1 more
- Uchl5 (ubiquitin carboxyl-terminal esterase L5): enables, TAS; IEA; ISS; IBA; 1 more
- Usp15 (ubiquitin specific peptidase 15): enables, IDA PMID:12532266; IEA; ISS; IBA; 1 more
- Usp17la (ubiquitin specific peptidase 17-like A): enables, IDA PMID:8622927; IEA; IBA; ISO
- Usp17lb (ubiquitin specific peptidase 17-like B): enables, IDA PMID:14583620; IEA; IBA; ISO
- Usp17lc (ubiquitin specific peptidase 17-like C): enables, EXP PMID:11443643; IDA PMID:8995226; IEA; IBA; 1 more
- Usp17ld (ubiquitin specific peptidase 17-like D): enables, IDA PMID:11468161; IEA; IBA; ISO
- Usp17le (ubiquitin specific peptidase 17-like E): enables, IDA PMID:8995226; IEA; ISS; IBA; 1 more
- Usp19 (ubiquitin specific peptidase 19): enables, IMP PMID:21971047; EXP PMID:25088257; EXP PMID:27827840; IEA; 2 more
- Usp21 (ubiquitin specific peptidase 21): enables, IDA PMID:18172164; IEA; ISS; IBA; 1 more
- Usp22 (ubiquitin specific peptidase 22): contributes to, ISO | enables, IDA PMID:16378762; IEA; ISS; IBA; 1 more
- Usp24 (ubiquitin specific peptidase 24): enables, IEA; IBA
- Usp27x (ubiquitin specific peptidase 27, X chromosome): enables, IDA PMID:27013495; IEA; IBA; ISO
- Usp29 (ubiquitin specific peptidase 29): enables, EXP PMID:32457395; IEA; IBA
- Usp30 (ubiquitin specific peptidase 30): enables, IMP PMID:24513856; IEA; ISS; IBA; 1 more
- Usp42 (ubiquitin specific peptidase 42): enables, IDA PMID:16904385; IEA; IBA; ISO
- Usp43 (ubiquitin specific peptidase 43): enables, IEA; IBA
- Usp44 (ubiquitin specific peptidase 44): enables, EXP PMID:23187126; EXP PMID:33937266; IEA; IBA; 1 more
- Usp51 (ubiquitin specific protease 51): enables, EXP PMID:27083998; IEA; IBA; ISO
- Usp53 (ubiquitin specific peptidase 53): enables, ISS; ISO
- Usp7 (ubiquitin specific peptidase 7): enables, EXP PMID:14719112; IDA PMID:21268065; IMP PMID:27863226; IEA; 4 more
- Usp8 (ubiquitin specific peptidase 8): enables, IDA PMID:11500497; IDA PMID:15342353; IDA (has input Egfr) PMID:16120644; IDA PMID:16771824; 3 more
- Usp9x (ubiquitin specific peptidase 9, X chromosome): enables, IDA PMID:12895410; EXP PMID:29626158; EXP PMID:30951545; IEA; 3 more
- Zc3h12a (zinc finger CCCH type containing 12A): contributes to, ISS; IEA; ISO

Genes annotated directly: enables, IEA; ISS; IBA; ISO (39):
Otud7a, Usp20, Usp5, Usp11, Usp34, Tnfaip3, Zranb1, Usp3, Usp46, Usp37, Usp14, Usp48, Otud5, Usp10, Usp4, Usp49, Otud6a, Usp32, Otud1, Usp45, Yod1, Usp40, Uchl3, Otud6b, Usp12,
Usp50, Vcpip1, Otub1, Usp1, Usp9y, Otub2, Usp2, Usp16, Usp18, Usp47, Otud4, Usp38, Usp26, Usp28

Genes annotated directly: enables, IEA; ISS; ISO (7):
- Mindy3 (MINDY lysine 48 deubiquitinase 3)
- Usp54 (ubiquitin specific peptidase 54)
- Desi2 (desumoylating isopeptidase 2)
- Mindy1 (MINDY lysine 48 deubiquitinase 1)
- Zup1 (zinc finger containing ubiquitin peptidase 1)
- Usp39 (ubiquitin specific peptidase 39)
- Psmd14 (proteasome (prosome, macropain) 26S subunit, non-ATPase, 14)

Genes annotated directly: enables, IEA; ISS; IBA; ISO; 1 more (5):
- Bap1 (Brca1 associated protein 1)
- Otud3 (OTU domain containing 3)
- Usp13 (ubiquitin specific peptidase 13 (isopeptidase T-3))
- Usp25 (ubiquitin specific peptidase 25)
- Usp33 (ubiquitin specific peptidase 33)

Genes annotated directly: enables, IEA; IBA; ISO (5):
Josd2, Uchl4, Usp31, Usp35, Usp36

Shown not to apply (1):
- Usp53 : enables, ISS

Identifier: GO:0004843
Synonyms: thiol-dependent deubiquitinase; thiol-dependent ubiquitin-specific protease activity; thiol-dependent ubiquitinyl hydrolase activity
Parent terms: is a cysteine-type peptidase activity; is a deubiquitinase activity
Child terms with annotated genes: Met1-linked polyubiquitin deubiquitinase activity (1)
